GO term: positive regulation of Arp2/3 complex-mediated actin nucleation
Species: Homo sapiens
Database: Gene Ontology annotations
Description: Any process that activates or increases the frequency, rate or extent of Arp2/3 complex-mediated actin nucleation.
Identifier: GO:2000601
Synonyms: positive regulation of actin filament branch nucleation; positive regulation of branched actin filament nucleation
Parent terms: is a regulation of Arp2/3 complex-mediated actin nucleation; is a positive regulation of actin nucleation
Regulates: positively regulates Arp2/3 complex-mediated actin nucleation
Aspect: biological process
Evidence codes: IBA biological aspect of ancestor; IDA direct assay; IMP mutant phenotype

Genes annotated directly (8):
- ABI2 (abl interactor 2): involved in, IDA PMID:21107423
- BRK1 (BRICK1 subunit of SCAR/WAVE actin nucleating complex): involved in, IDA PMID:21107423
- CYFIP1 (cytoplasmic FMR1 interacting protein 1): involved in, IMP PMID:21107423
- FCHSD2 (FCH and double SH3 domains 2): involved in, IMP PMID:29887380
- NCKAP1 (NCK associated protein 1): involved in, IDA PMID:21107423
- WASF1 (WASP family member 1): involved in, IMP PMID:21107423; IBA
- WASF2 (WASP family member 2): involved in, IBA
- WASF3 (WASP family member 3): involved in, IBA
